Organism: Saccharomyces cerevisiae S288C
Source: Saccharomyces Genome Database phenotype annotations

Genes whose perturbation gives this phenotype (16):
- VID24 (glucose-induced degradation complex subunit VID24): null, systematic mutation set PMID:34944020
- RPL40B (ubiquitin-60S ribosomal protein eL40 RPL40B fusion protein): null, systematic mutation set PMID:34944020
- RAD23 (Rad23p): null, systematic mutation set PMID:34944020
- FLO11 (Flo11p): null, systematic mutation set PMID:34944020
- PYK2 (pyruvate kinase PYK2): null, systematic mutation set PMID:34944020
- YNL120C: null, systematic mutation set PMID:34944020
- FUM1 (fumarase FUM1): null, systematic mutation set PMID:34944020
- NTG1 (bifunctional N-glycosylase/AP lyase NTG1): null, systematic mutation set PMID:34944020
- INH1 (ATPase inhibitor): null, systematic mutation set PMID:34944020
- PHO86 (Pho86p): null, systematic mutation set PMID:34944020
- MRX19 (Mrx19p): null, systematic mutation set PMID:34944020
- SFH5 (Sfh5p): null, systematic mutation set PMID:34944020
- LYS20 (homocitrate synthase LYS20): null, systematic mutation set PMID:34944020
- MMS22 (Mms22p): null, systematic mutation set PMID:34944020
- YDR248C (gluconokinase): null, systematic mutation set PMID:34944020
- MRE11 (MRX complex nuclease subunit): null, systematic mutation set PMID:34944020

Phenotype: resistance to chemicals: increased (sodium disulfite)
Parent terms: is a resistance to chemicals: increased
